Disease: intellectual developmental disorder, X-linked 99
Species: Homo sapiens
Database: GenCC gene-disease validity submissions
Identifier: MONDO:0010487

Genes (1):
- USP9X (ubiquitin specific peptidase 9 X-linked): strong (x-linked, Genomics England PanelApp); strong (x-linked, Labcorp Genetics (formerly Invitae)) PMID:31443933; strong (x-linked, PanelApp Australia) PMID:26833328 PMID:31443933
